Organism: Bos taurus
Source: Gene Ontology annotations
Aspect: biological process
Evidence codes: IEA electronic annotation

Genes annotated directly (1):
- NUS1 (NUS1 dehydrodolichyl diphosphate synthase subunit): involved in, IEA

GO term: dolichyl diphosphate biosynthetic process
The chemical reactions and pathways resulting in the formation of dolichyl diphosphate, a diphosphorylated dolichol derivative.
Identifier: GO:0006489
Synonyms: dolichyl diphosphate anabolism; dolichyl diphosphate biosynthesis; dolichyl diphosphate formation; dolichyl diphosphate synthesis
Parent terms: is a phospholipid biosynthetic process; part of dolichol-linked oligosaccharide biosynthetic process
